Gene list: GOBP_GLOMERULAR_MESANGIUM_DEVELOPMENT
Species: Homo sapiens
Database: MSigDB 2026.2.Hs, GO biological process
Description: glomerular mesangium development
Exact source: GO:0072109

Members (15):
- PDGFD (platelet derived growth factor D)
- PDGFRB (platelet derived growth factor receptor beta)
- ACTA2 (actin alpha 2, smooth muscle)
- BMP7 (bone morphogenetic protein 7)
- CD34 (CD34 molecule)
- EGR1 (early growth response 1)
- MIR125A (microRNA 125a)
- BMP4 (bone morphogenetic protein 4)
- SERPINB7 (serpin family B member 7)
- ITGB3 (integrin subunit beta 3)
- CFLAR (CASP8 and FADD like apoptosis regulator)
- PDGFB (platelet derived growth factor subunit B)
- WT1 (WT1 transcription factor)
- IL6R (interleukin 6 receptor)
- NOTCH1 (notch receptor 1)
